# TCSA

Organism: Homo sapiens
Source: DSigDB
Evidence: PubChem bioassay activity

Targets (6):
- AHR (aryl hydrocarbon receptor): Potency 0.1087 uM; AhR Potency (uM) 0.153553 uM
- AR (androgen receptor): Potency 6.1131 uM
- CYP19A1 (cytochrome P450 family 19 subfamily A member 1): Potency 6.1131 uM
- ESR1 (estrogen receptor 1): Potency 0.4364 uM; ER Potency (uM) 4.67296 uM; Potency 4.8558 uM
- HSPB1 (heat shock protein family B (small) member 1): Ratio Potency (uM) 5.08819 uM
- NR3C1 (nuclear receptor subfamily 3 group C member 1): Ratio Potency (uM) 0.308956 uM
